Organism: Homo sapiens
Source: Harmonizome dataset GO Biological Process Annotations 2015
Set type: biological process

Genes (608):
ABCA1 ABCC9 ABCE1 ABCF3 ABL1 ABR ACOD1 ACP5 ACTA2 ADAM17 ADAM9 ADAMTS4 ADAMTS5 ADAR ADARB1 ADH5 ADH7 ADM AICDA AKIRIN2 ALPL ANKRD1 ANKRD17 ANXA3 AP1S1
APOB APOBEC1 APOBEC3B APOBEC3C APOBEC3F APOBEC3G APOBEC3H AQP2 ARG1 ASS1 ATG5 ATG7 ATP4B AXL AZU1 B2M BAD BAIAP2 BAIAP2L1 BAK1 BANF1 BATF BATF2 BATF3 BCL10
BCL2 BCL2L1 BCL2L11 BCL3 BCR BDKRB1 BECN1 BNIP3 BNIP3L BPI BPIFA1 BPIFA2 BST2 BTBD17 BTK C5AR1 CACTIN CAMP CARD9 CASP1 CASP8 CASP9 CCL11 CCL19 CCL2
CCL20 CCL22 CCL5 CCL8 CCR4 CCR5 CCR7 CCT5 CD14 CD160 CD180 CD1D CD207 CD24 CD36 CD37 CD4 CD40 CD47 CD86 CD8A CDC73 CDK6 CEBPB CEBPE
CFL1 CFP CGAS CHGA CHIA CHIT1 CHRM2 CHUK CITED1 CLEC5A CLEC6A CLEC7A CLU CMPK2 CNP CNR1 CNR2 COCH COMT COTL1 CPS1 CRCP CREBZF CRP CSF2
CSF2RB CSF3 CST11 CTR9 CTSG CX3CR1 CXCL1 CXCL10 CXCL11 CXCL12 CXCL13 CXCL16 CXCL2 CXCL3 CXCL5 CXCL6 CXCL8 CXCL9 CXCR4 CYP11A1 CYP17A1 CYP1A1 CYP1A2 CYP27B1 DAB2IP
DCD DCLK1 DCN DDIT4 DDX1 DDX21 DDX3X DDX41 DDX60 DEFA3 DEFA4 DEFA5 DEFA6 DEFB1 DEFB108B DEFB110 DEFB112 DEFB113 DEFB114 DEFB115 DEFB116 DEFB118 DEFB119 DEFB121 DEFB123
DEFB124 DEFB125 DEFB126 DEFB127 DEFB128 DEFB129 DEFB131A DEFB132 DEFB133 DEFB134 DEFB135 DEFB136 DHX36 DHX58 DICER1 DMBT1 DNAJC3 DROSHA DUOX2 DUSP10 EDN1 EDNRA EDNRB EEF1G EIF2AK2
ELANE ELMOD2 ENO1 EPO EPX ERAP1 EXOSC4 EXOSC5 F2R F2RL1 FADD FAM111A FASLG FCER1G FCN2 FCN3 FER FGA FGB FGF10 FGR FMO1 FOS FOSL1 FOXP1
FOXP3 FUCA2 FZD5 GALP GATA3 GBP1 GBP2 GBP3 GBP6 GCH1 GFI1 GJB6 GNG12 GNLY GPAM GPR15LG GPX1 GPX2 GSTP1 GTF2F1 GUCY1A1 H2BC11 H2BC12 H2BC21 HAMP
HERC5 HLA-E HMGA1 HMGA2 HMGB2 HNRNPA0 HNRNPUL1 HP HRG HSF1 HSPB1 HTN1 HTN3 HYAL1 HYAL2 HYAL3 ICAM1 IDO1 IER3 IFI16 IFI44 IFI44L IFIH1 IFIT1 IFIT2
IFIT3 IFIT5 IFITM1 IFITM2 IFITM3 IFNA10 IFNA14 IFNA16 IFNA17 IFNA2 IFNA21 IFNA4 IFNA5 IFNA6 IFNA7 IFNA8 IFNAR1 IFNAR2 IFNB1 IFNE IFNG IFNGR1 IFNGR2 IFNK IFNL1
IFNL2 IFNL3 IFNL4 IFNLR1 IFNW1 IKBKB IKBKG IL10 IL10RA IL10RB IL12A IL12B IL12RB2 IL13 IL18BP IL1RN IL22RA1 IL23A IL23R IL24 IL25 IL27 IL27RA IL36RN IL4
IL4R IL6 IL6R ILF3 IRAK1 IRAK3 IRF1 IRF3 IRF4 IRF5 IRF7 IRF8 IRF9 ISG15 ISG20 ITCH ITLN1 IVNS1ABP JAGN1 JAK2 JCHAIN JUN JUNB JUND KCNJ8
KRT8 LALBA LAMTOR5 LBP LCN2 LEAP2 LIAS LILRB1 LITAF LOC102724334 LOXL1 LPO LSM14A LTA LTF LY96 LYST LYZ MALT1 MAOB MAPK14 MAPK8 MAPK9 MAPKAPK2 MAPKAPK3
MAVS MBL2 MECOM MEF2C MGST1 MGST2 MICA MMP7 MPO MR1 MRC1 MST1R MTA1 MUC5B MX1 MX2 MYD88 MYO1F NCF1 NCF2 NCK1 NFKB1 NFKBIB NFKBIL1 NGF
NLRC3 NLRC4 NLRC5 NLRP1 NLRP10 NLRP3 NLRP6 NOCT NOD1 NOD2 NOS2 NOTCH1 NOTCH2 NPC2 NR1D1 NR1H3 NR1H4 NRF1 OAS1 OAS2 OAS3 OASL ODC1 OPRK1 OPRM1
OPTN OTUD5 P2RX7 PAF1 PALM3 PARG PCBP2 PDE4B PDE4D PELI1 PELI3 PF4 PF4V1 PGLYRP1 PGLYRP2 PGLYRP3 PGLYRP4 PIM2 PKLR PLA2G1B PLA2G2A PLAC8 PLCG2 PLD1 PLSCR1
PLSCR3 PLSCR4 PMAIP1 PML POLR3A POLR3B POLR3C POLR3D POLR3F POLR3G POLR3H POLR3K PPBP PPM1D PRDX3 PRF1 PRG2 PRKCD PRKRA PSMA2 PTGER1 PTGER2 PTGER3 PTGER4 PTGES
PTGFR PTGIR PTGS2 PTPRC PTX3 PVR PYCARD RAB1A RARA RBPJ REG3G RELA REN RIGI RIPK2 RNASE3 RNASE7 RNASEL RNF5 ROMO1 RPL39 RPS15A RPS6KA3 RPS6KB1 RSAD2
S100A12 S100A14 S100A7 S100A8 S100A9 SAMHD1 SCARB1 SCGB1A1 SEH1L SELE SELENOS SELP SERPINA1 SERPINB9 SERPINE1 SFTPC SFTPD SGMS1 SHPK SIRT2 SLAMF8 SLC11A1 SLC25A6 SLFN11 SMAD3
SNCA SNX3 SOD2 SPACA3 SPARC SPON2 SRC SRR SSC5D STAB1 STAB2 STAR STAT1 STAT2 STAT5B STING1 STMN1 SYK TAC1 TBK1 TBX21 TBXA2R TCF3 TGFB1 TH
THBD TICAM1 TIMP4 TIRAP TJP1 TLR1 TLR2 TLR3 TLR4 TLR5 TLR6 TLR7 TLR8 TLR9 TMF1 TNF TNFAIP3 TNFAIP8 TNFRSF11A TNFRSF14 TNFRSF1A TNFRSF1B TNFSF4 TNFSF8 TNIP2
TNIP3 TPT1 TRAF6 TREM1 TREM2 TRIB1 TRIM11 TRIM22 TRIM25 TRIM5 TRIM56 TSPAN32 TSPO TUSC2 UGT1A1 UNC13D UNC93B1 URI1 VCAM1 VGF VIL1 VTCN1 WASL WFDC12 WIPF1
WNT5A XBP1 XCL1 XPR1 YJU2B ZC3H12A ZC3HAV1 ZNF175

Gene set: response to external biotic stimulus
Any process that results in a change in state or activity of a cell or an organism (in terms of movement, secretion, enzyme production, gene expression, etc.) as a result of an external biotic stimulus, an external stimulus caused by, or produced by living things. (Gene Ontology, GO_0043207)
Link: http://amigo.geneontology.org/amigo/term/GO:0043207
